Gene set: phosphatidylethanolamine biosynthetic process (GO:0006646)
Species: Caenorhabditis elegans
Database: WormEnrichr library Coexpression Predicted GO Biological Process 2018
Set type: genes predicted for the term from their co-expression with genes already linked to it

Genes (200):
Y70G10A.3, tpi-1, elo-3, csq-1, spl-1, tars-1, asp-5, cpl-1, abce-1, haf-4, AC3.5, copg-1, kat-1, epg-3, pas-7, gba-4, ctsa-1.1, abcf-3, nars-1, cpt-2, gta-1, T22D1.3, abhd-3.2, unc-27, hmt-1,
rde-12, rme-1, sqv-4, eelo-2, C31H5.6, asp-2, nra-2, F35F10.1, pmt-1, erfa-1, dyci-1, pgp-3, lipl-5, Y47G6A.5, cpr-4, clh-5, copb-1, sptl-1, oatr-1, hsp-6, hphd-1, R07E3.1, cyp-34A8, copa-1, T02G5.7,
cra-1, nduf-9, nuo-5, pgp-11, prdh-1, T25B9.9, R08F11.1, vha-16, ahcy-1, tag-123, fars-1, fce-1, pck-2, T04A8.7, aagr-3, nstp-2, strt-10, elo-5, vha-6, srp-7, hpo-11, pitr-1, mca-3, hyl-2, F32H5.1,
glna-1, cct-4, smf-3, tsn-1, catp-7, marc-6, fat-2, amt-1, lis-1, C01B10.3, asp-3, F56F10.1, ltah-1.2, dhhc-7, F44E7.4, haf-9, cyp-33C9, aagr-2, pcp-1, asp-4, elo-6, dhgd-1, rps-3, ldp-1, gsy-1,
erfa-3, mel-32, nsun-2, mdh-1, fitm-2, klf-1, Y41D4A.4, pcp-3, acl-7, cyp-35A2, Y32F6A.4, mars-1, fum-1, Y50D4B.4, sulp-7, acaa-2, apy-1, app-1, kcc-1, acox-1.5, cand-1, rack-1, fat-4, wars-1, gpi-1,
fat-6, kynu-1, hpd-1, aat-4, ech-7, abhd-3.1, haf-3, spl-3, pcp-2, map-2, ears-1, rps-20, pmt-2, ctsa-3.1, Y7A5A.1, pod-2, tmem-135, rps-4, aagr-1, atad-3, cpr-6, fat-1, bcat-1, cpr-5, smp-2,
pph-5, tsg-101, F35C8.5, acox-1.4, acs-1, nhx-8, cnnm-2, rabx-5, bas-1, haao-1, let-754, rhr-1, fshr-1, slc-17.6, pgm-1, gcp-2.1, acl-8, K12H4.7, hxk-2, eat-6, bckd-1B, chc-1, abt-4, prel-3, R09F10.1,
elo-2, erm-1, qars-1, cnt-1, tbc-14, cgt-2, nxf-1, acly-1, inx-16, vha-4, elo-1, ech-5, men-1, asm-2, B0303.11, zipt-2.1, nuo-1, nkb-1, F11F1.1, dhcr-24, kars-1, gba-1, srdh-1, K02F3.2, sma-10
